Gene set: MP_ABNORMAL_FOLLICULAR_B_CELL_PHYSIOLOGY
Species: Mus musculus
Database: MSigDB 2026.2.Mm, Mammalian Phenotype Ontology
Description: abnormal function of a resting mature B cell with distinct phenotypic characteristics (CD23-positive, CD21-positive) found typically in the B cell follicle region of the spleen
Exact source: MP:0008191

Members (6):
Dock10, Gpr183, Nedd9, Pik3cd, Ptprc, Zfp318
